Organism: Mus musculus
Source: Alliance of Genome Resources disease annotations
Evidence codes: IEA electronic annotation

Associated genes (1):
- Bbs2 (Bardet-Biedl syndrome 2): implicated via orthology, IEA based on BBS2 (Hsa)

Disease: retinitis pigmentosa 74
A retinitis pigmentosa that has material basis in mutation in the BBS2 gene on chromosome 16q13.
Identifier: DOID:0110401
Synonyms: RP74
Parent terms: is a autosomal recessive disease; is a retinitis pigmentosa
